Organism: Caenorhabditis elegans
Source: WormEnrichr library Coexpression Predicted GO Molecular Function 2018
Set type: genes predicted for the term from their co-expression with genes already linked to it

Genes (71):
abt-6 acr-20 apc-11 ari-1.2 ash-2 asp-19 baf-1 C01G10.9 C06E4.5 C17A2.3 C55A1.1 ceh-21 cest-15 F20D6.9 F54F7.10 fox-1 glct-5 K08E4.2 R09D1.13 R10E8.5 rpb-10 sld-5 snrp-3 sqst-4 sra-13
sra-2 sra-34 sra-7 sra-8 sra-9 str-101 str-102 str-103 str-106 str-134 str-135 str-136 str-149 str-150 str-156 str-164 str-178 str-181 str-198 str-200 str-205 str-217 str-221 str-238 str-240
str-243 str-244 str-247 str-250 str-254 str-256 str-260 str-263 str-3 str-77 str-82 str-85 str-86 str-88 str-96 str-97 T06C12.12 T10B5.4 taf-11.1 Y116A8C.19 ZK1053.7

Gene list: olfactory receptor activity (GO:0004984)
